Bilateral superior vena cava with no bridging vein
Homo sapiens, Human Phenotype Ontology gene annotations

Identifier: HP:0011668
Parent terms: is a Bilateral superior vena cava

Genes with this phenotype in their diseases (1):
- NCAPG2 (non-SMC condensin II complex subunit G2): Khan-Khan-Katsanis syndrome (OMIM:618460, 1/2)
